Organism: Mus musculus
Source: miEAA, miRBase Seed family mature

microRNAs (1):
mmu-miR-3075-5p

microRNA set: GUCUGGG
